STAT3 (Homo sapiens): relations recorded in curated interaction databases

STAT3 interacts with A2M (BIND) [PMID 15950906]; AAR2 (BioGRID) [PMID 28515276]; ABL2 (IntAct/BioGRID) [PMID 25814554]; ADRB2 (BioGRID) [PMID 24561123]; AGPAT1 (BioGRID) [PMID 33961781]; AKT1 (BIND) [PMID 16007214]; ALK (IntAct/BioGRID) [PMID 14968112]; AMBP (BioGRID) [PMID 21988832]; ANKFY1 (DIP) [PMID 27281218]; ANKRD26P1 (IntAct/BioGRID) [PMID 25609649]; ANXA2 (BioGRID) [PMID 23691485]; APEX1 (BioGRID) [PMID 15735682]; APP (IntAct) [PMID 32814053]; AR (BioGRID/HPRD) [PMID 10786674, 11071847, 11322786, 11751884, 12804609, 35785414]; ARFGAP1 (IntAct/BioGRID) [PMID 35140242]; ARFIP1 (BioGRID) [PMID 22863883]; ARFIP2 (BioGRID) [PMID 21988832]; ASXL1 (BioGRID) [PMID 21988832]; ATAD3A (IntAct) [PMID 34547241]; ATF3 (IntAct/BioGRID) [PMID 25814554]; ATG5 (BioGRID) [PMID 33024031]; ATP2A2 (IntAct/BioGRID) [PMID 35140242]; AZU1 (IntAct/BioGRID) [PMID 26186194, 28514442]; BANF1 (IntAct/BioGRID) [PMID 35140242]; BATF (IntAct) [PMID 30413785].
STAT3 interacts with BATF3 (IntAct/BioGRID) [PMID 25814554]; BCAR1 (BioGRID) [PMID 33001583]; BCKDK (IntAct/BioGRID) [PMID 21988832]; BCL3 (BioGRID) [PMID 16306601]; BCL6 (IntAct) [PMID 30413785]; BCL9L (IntAct) [PMID 30413785]; BHLHE40 (BIND/BioGRID/HPRD) [PMID 15223310]; BICD1 (IntAct/BioGRID) [PMID 21988832, 28718761]; BICD2 (BioGRID) [PMID 28718761]; BLK (IntAct/BioGRID) [PMID 25416956, 29892012, 31515488, 32296183]; BMX (IntAct/BioGRID/HPRD) [PMID 10688651, 21516116, 25416956, 25814554, 31515488, 32296183]; BRCA1 (HPRD) [PMID 11163768]; BRD4 (BioGRID) [PMID 24657799, 32416067]; BRWD1 (IntAct/BioGRID) [PMID 25814554]; C18orf21 (BioGRID) [PMID 33961781]; C1orf35 (BioGRID) [PMID 33961781]; C3AR1 (IntAct/BioGRID) [PMID 28514442]; C9orf78 (BioGRID) [PMID 35241646]; CA8 (IntAct/BioGRID) [PMID 25814554]; CA9 (BioGRID) [PMID 23991099]; CACNG2 (IntAct/BioGRID) [PMID 26186194, 28514442, 33961781]; CAPN1 (IntAct/BioGRID) [PMID 21988832]; CAPNS1 (BioGRID) [PMID 21988832]; CBFA2T2 (IntAct/DIP) [PMID 27281218]; CBFA2T3 (DIP) [PMID 27281218].
STAT3 interacts with CBL (IntAct/BioGRID) [PMID 25814554]; CCAR2 (DIP) [PMID 27281218]; CCDC6 (BioGRID) [PMID 11536047, 12637586, 15485908, 25241761]; CCDC87 (IntAct/BioGRID) [PMID 25814554]; CCDC88A (DIP) [PMID 27281218]; CCND1 (BioGRID/HPRD) [PMID 11279133, 15659654]; CCNF (BioGRID) [PMID 36114006]; CCR1 (BioGRID/HPRD) [PMID 14674010, 33961781]; CCR5 (BioGRID/HPRD) [PMID 11350939, 14674010]; CCT3 (IntAct/DIP) [PMID 24756126]; CD44 (BioGRID) [PMID 21701559]; CDC5L (IntAct) [PMID 20467437]; CDH1 (BioGRID) [PMID 36400381]; CDK15 (IntAct/BioGRID) [PMID 28514442, 33961781]; CDK5R2 (BIND) [PMID 16007214]; CDK9 (IntAct/BioGRID) [PMID 15286705]; CDKN1A (IntAct/BioGRID/HPRD) [PMID 10764767, 25241761]; CEBPB (BioGRID) [PMID 11134330, 18203738]; CEP120 (BioGRID) [PMID 21988832]; CEP70 (BioGRID) [PMID 29449694]; CFTR (IntAct) [PMID 26618866]; CHI3L1 (IntAct) [PMID 21953450]; CHMP4B (BioGRID) [PMID 31586073]; CHTF18 (IntAct/BioGRID) [PMID 25814554]; CIT (BioGRID) [PMID 31586073].
STAT3 interacts with CLIC1 (IntAct) [PMID 34591642]; CNDP2 (IntAct/BioGRID) [PMID 25814554]; COLEC10 (HPRD) [PMID 16236267]; COMP (BioGRID) [PMID 33961781]; COP1 (BioGRID) [PMID 27820701]; COPA (IntAct/BioGRID) [PMID 35140242]; COPB1 (IntAct/BioGRID) [PMID 35140242]; COPB2 (IntAct/BioGRID) [PMID 35140242]; COPE (IntAct/BioGRID) [PMID 35140242]; COPS5 (BioGRID) [PMID 23911788]; CORO1A (IntAct/BioGRID) [PMID 21988832]; CREB1 (BioGRID) [PMID 26508788]; CREBBP (BIND/BioGRID/HPRD) [PMID 11239394, 11773079, 15649887, 15653507, 16414977]; CSF2RB (BioGRID/HPRD) [PMID 8631962, 15194700]; CSF3R (IntAct/HPRD) [PMID 9864141]; CTR9 (IntAct/BioGRID) [PMID 17911113]; CUL3 (BioGRID) [PMID 35563538]; CUL4A (BioGRID) [PMID 32235678]; CXCR4 (HPRD) [PMID 10506573]; CXCR5 (IntAct) [PMID 30413785]; CYB5R3 (IntAct) [PMID 34591642]; DAPK3 (IntAct) [PMID 16219639]; DAXX (IntAct/BioGRID/HPRD) [PMID 16331268]; DDR1 (IntAct) [PMID 22057045]; DDX19B (IntAct/BioGRID) [PMID 26186194, 28514442].
STAT3 interacts with DIRAS3 (IntAct) [PMID 21643014]; DLK2 (IntAct/BioGRID) [PMID 28514442]; DNMT1 (BioGRID) [PMID 15870198, 25854163]; DOK2 (IntAct/BioGRID) [PMID 25814554]; DOK3 (IntAct/BioGRID) [PMID 25814554]; DSCAM (IntAct) [PMID 35914814]; DTNA (IntAct/BioGRID) [PMID 25814554]; DUT (IntAct/BioGRID) [PMID 30833792]; E2F1 (IntAct/HPRD) [PMID 17255939, 34591642]; E2F4 (HPRD) [PMID 17255939]; E2F5 (HPRD) [PMID 17255939]; ECH1 (IntAct/BioGRID) [PMID 21988832]; ECHS1 (IntAct) [PMID 23416296]; EEF1AKMT3 (BioGRID) [PMID 33961781]; EFTUD2 (BioGRID) [PMID 28515276]; EGFR (BIND/IntAct/BioGRID/HPRD) [PMID 9756944, 10358079, 12873986, 14498832, 14966128, 15284024 and 17 more]; EIF2AK2 (BioGRID/HPRD) [PMID 11350938]; EIF3F (BioGRID) [PMID 31527668]; ELAVL1 (BioGRID) [PMID 19322201]; ELP2 (BioGRID/HPRD) [PMID 10954736]; EP300 (BIND/BioGRID/HPRD) [PMID 10205054, 11923478, 15649887, 15653507, 15735682, 18782771 and 5 more]; EPHA3 (HPRD) [PMID 16186805]; EPHA5 (BioGRID) [PMID 15485908]; ERBB2 (IntAct/BioGRID) [PMID 11940572, 16273093, 19372587, 20876300]; ERBIN (BioGRID) [PMID 21988832].
STAT3 interacts with ESR1 (BioGRID) [PMID 11429412, 19876927, 21173433, 23874500]; ESR2 (BioGRID) [PMID 29509190]; ETNK2 (BioGRID) [PMID 33961781]; EZH2 (IntAct/BioGRID) [PMID 23684459, 36517590]; FAM117B (IntAct/BioGRID) [PMID 25814554]; FBXW7 (BioGRID) [PMID 28069035, 31843895]; FER (HPRD) [PMID 10878010]; FES (BioGRID/HPRD) [PMID 9714332]; FGFR1 (BioGRID) [PMID 20388777]; FGFR2 (BioGRID) [PMID 20388777]; FGFR3 (IntAct/HPRD) [PMID 11940572, 25065853]; FGFR4 (HPRD) [PMID 11940572]; FGR (BioGRID) [PMID 12244095, 21988832]; FHL2 (IntAct/BioGRID) [PMID 18255255]; FLT1 (HPRD) [PMID 15703780]; FOS (BIND) [PMID 11134330, 11356008, 15950906]; FOXC1 (BioGRID) [PMID 34551306]; FOXM1 (HPRD) [PMID 11861839]; FRK (IntAct) [PMID 24735922]; FSCN1 (IntAct) [PMID 34591642]; FYN (BioGRID) [PMID 12244095]; FZD2 (IntAct) [PMID 25417160]; GADD45A (BioGRID) [PMID 23329839]; GADD45GIP1 (IntAct) [PMID 18200042, 25416956]; GAS5 (BioGRID) [PMID 31978798].
STAT3 interacts with GATA1 (HPRD) [PMID 15673499]; GATA2 (HPRD) [PMID 15673499]; GBF1 (BioGRID) [PMID 31519766]; GHR (BioGRID/HPRD) [PMID 8923468]; GLI1 (BioGRID) [PMID 29449694]; GLUD1 (IntAct/BioGRID) [PMID 35140242]; GNB2 (BioGRID) [PMID 23326349]; GNL3 (IntAct/BioGRID) [PMID 21988832]; GOLPH3 (BioGRID) [PMID 29713848]; GPR45 (BioGRID) [PMID 33961781]; GRB2 (IntAct) [PMID 31462771]; GSDMB (BioGRID) [PMID 34326684]; GSTCD (IntAct/BioGRID) [PMID 25814554]; GTF2I (BioGRID/HPRD) [PMID 9584171]; GYPA (BioGRID) [PMID 33961781]; H1-0 (IntAct) [PMID 34591642]; H1-5 (IntAct) [PMID 34591642]; HAUS4 (IntAct/BioGRID) [PMID 35140242]; HCK (BioGRID/HPRD) [PMID 11940572, 12244095]; HDAC1 (BIND/IntAct/BioGRID/HPRD) [PMID 15653507, 15870198, 16285960, 22116549, 22750444]; HDAC2 (BIND/IntAct/BioGRID/HPRD) [PMID 15653507, 25241761]; HDAC3 (BIND/BioGRID/HPRD) [PMID 15653507, 17255939, 18037959, 22116549, 25892518]; HDAC6 (BioGRID) [PMID 26775640]; HDAC8 (IntAct) [PMID 25321483]; HECTD1 (BioGRID) [PMID 33961781].
STAT3 interacts with HES1 (BioGRID/HPRD) [PMID 15156153]; HES5 (BioGRID/HPRD) [PMID 15156153]; HESX1 (IntAct/BioGRID) [PMID 25814554]; HIC1 (BioGRID) [PMID 24067369, 27085461]; HIF1A (BioGRID/HPRD) [PMID 15735682, 18985005, 23604114, 23991099]; HIF1AN (IntAct/BioGRID) [PMID 24981860]; HIVEP1 (BioGRID) [PMID 21988832]; HLA-A (BioGRID) [PMID 21988832]; HNF1A (BioGRID/HPRD) [PMID 11134330]; HNRNPM (BioGRID) [PMID 21988832]; HNRNPUL1 (IntAct/BioGRID) [PMID 35140242]; HOXC11 (IntAct/BioGRID) [PMID 20211142]; HOXD10 (BIND) [PMID 15950906]; HPCA (IntAct) [PMID 31585087]; HSCB (IntAct/BioGRID) [PMID 28380382]; HSP90AA1 (BioGRID/HPRD) [PMID 12559950, 34987637]; HSP90AB1 (HPRD) [PMID 12559950]; HSP90B1 (BioGRID) [PMID 18662321]; HSPB1 (BioGRID) [PMID 31615977]; ICOS (IntAct) [PMID 30413785]; IDE (BioGRID) [PMID 26344197]; IFNA14 (IntAct) [PMID 33179750]; IFNAR1 (BioGRID/HPRD) [PMID 8626489]; IFNAR2 (HPRD) [PMID 12105218]; IGF1R (IntAct/BioGRID/HPRD) [PMID 11463827, 25241761, 29559623].
STAT3 interacts with IKBKB (IntAct) [PMID 19345327]; IL1RAP (BioGRID/HPRD) [PMID 9923604]; IL20RA (IntAct/BioGRID) [PMID 28514442, 33961781]; IL22RA1 (BioGRID) [PMID 21988832, 32807795, 33961781]; IL23R (HPRD) [PMID 12023369]; IL2RA (HPRD) [PMID 10602027]; IL2RB (BioGRID/HPRD) [PMID 10602027]; IL6R (BioGRID/HPRD) [PMID 10982829]; IL6ST (BIND/BioGRID/HPRD) [PMID 8272872, 8662591, 8662795, 12040451, 12361954, 36112698]; IL7R (HPRD) [PMID 7719938]; IMPDH2 (IntAct/BioGRID) [PMID 32296183]; IRAK1 (BioGRID/HPRD) [PMID 15465816]; IRAK3 (IntAct) [PMID 27150039]; IRF4 (IntAct) [PMID 30413785]; IVNS1ABP (BioGRID) [PMID 22863883]; JAK1 (IntAct/BioGRID/HPRD) [PMID 11722592, 11751884, 15284024, 25065853, 31462771]; JAK2 (IntAct/BioGRID/HPRD) [PMID 9211920, 10925297, 12674509, 15156153, 15284024, 16306356 and 9 more]; JAK3 (BioGRID/HPRD) [PMID 10037026, 12207328]; JUN (BioGRID/HPRD) [PMID 10490649, 11134330, 11356008]; KAT2A (BioGRID) [PMID 33531691]; KAT2B (BioGRID) [PMID 27297362]; KAT5 (BioGRID/HPRD) [PMID 12551922, 17255939]; KCTD2 (IntAct) [PMID 34591642]; KDM1A (IntAct/DIP/BioGRID) [PMID 21098664]; KHDRBS1 (IntAct/BioGRID/HPRD) [PMID 11585385].
STAT3 interacts with KIF27 (IntAct/BioGRID) [PMID 25609649]; KLF15 (IntAct/BioGRID) [PMID 25814554]; KPNA1 (IntAct/HPRD) [PMID 16298512, 19084525]; KPNA6 (HPRD) [PMID 16298512]; KRT17 (BioGRID) [PMID 29859926]; KRTAP10-7 (IntAct/BioGRID) [PMID 25814554]; LAMB2 (BioGRID) [PMID 21988832]; LARS1 (IntAct/BioGRID) [PMID 35140242]; LASP1 (IntAct/BioGRID) [PMID 25814554]; LBX1 (HPRD) [PMID 17255939]; LCK (IntAct/BioGRID/HPRD) [PMID 10825200, 18070987, 25814554]; LEPR (HPRD) [PMID 8608603, 10449753, 11445068]; LGALS3BP (IntAct/BioGRID) [PMID 35140242]; LMO2 (IntAct/BioGRID) [PMID 25416956]; LRRC32 (IntAct/BioGRID) [PMID 28514442, 33961781]; LRRC49 (IntAct/BioGRID) [PMID 35140242]; LRRFIP2 (IntAct/BioGRID) [PMID 25609649]; LUC7L2 (BioGRID) [PMID 22863883]; LYN (IntAct/BioGRID) [PMID 12244095, 18070987]; MAF (IntAct) [PMID 30413785]; MAFB (IntAct) [PMID 24472656]; MAGEC2 (BioGRID) [PMID 27775077]; MAGED2 (DIP) [PMID 27281218]; MAP2K3 (BioGRID) [PMID 33660414]; MAP3K13 (IntAct/BioGRID) [PMID 21988832].
STAT3 interacts with MAP3K7 (IntAct/BioGRID/HPRD) [PMID 15764709, 32229191]; MAPK1 (BioGRID/HPRD) [PMID 11350938, 15979846]; MAPK13 (IntAct) [PMID 32852592]; MAPK3 (HPRD) [PMID 11350938, 11780390]; MAPK8 (BioGRID/HPRD) [PMID 10521505, 11350938, 12562765, 15979846]; MAPK9 (IntAct) [PMID 20871632]; MAPKAPK2 (IntAct/BioGRID) [PMID 25814554]; MAPT (IntAct) [PMID 35063084]; MARCHF8 (BioGRID) [PMID 34067416]; MBLAC2 (IntAct/BioGRID) [PMID 28514442]; MBNL1 (BioGRID) [PMID 33961781]; MDM2 (BioGRID) [PMID 33660414]; MEG3 (BioGRID) [PMID 31320837]; MET (BioGRID/HPRD) [PMID 9440692]; MMP1 (BioGRID) [PMID 25219839]; MMP2 (BioGRID) [PMID 25219839]; MNDA (IntAct/BioGRID) [PMID 25814554]; MOB3C (BioGRID) [PMID 37536630]; MORC4 (IntAct/BioGRID) [PMID 21988832]; MOV10 (BioGRID) [PMID 22658674]; MPZL1 (BioGRID) [PMID 25814554]; MRPL33 (IntAct) [PMID 34591642]; MRPS31 (IntAct/BioGRID) [PMID 21988832]; MSH2 (BioGRID) [PMID 22863883]; MTOR (BioGRID/HPRD) [PMID 10660304, 15522880, 23329839, 24931163].
STAT3 interacts with MYOD1 (BioGRID/HPRD) [PMID 12947115]; MYOF (BioGRID) [PMID 28745314]; NAA40 (BioGRID) [PMID 33916271]; NACAD (IntAct/BioGRID) [PMID 25814554]; NCOA1 (BioGRID/HPRD) [PMID 11773079, 15313931, 15530426, 16414977, 17471507]; NDUFA13 (BIND/BioGRID/HPRD) [PMID 12628925, 12867595, 14498832]; NEDD4L (BioGRID) [PMID 36618071]; NFE2L2 (IntAct/BioGRID) [PMID 32911434]; NFIX (IntAct) [PMID 21953450]; NFKB1 (IntAct/BioGRID/HPRD) [PMID 12057007, 25241761]; NFKB2 (BioGRID) [PMID 16651533, 25771405]; NFKBIZ (BioGRID) [PMID 19595668, 21988832]; NFYA (BioGRID) [PMID 35831314]; NFYB (BioGRID) [PMID 35831314]; NFYC (BioGRID) [PMID 35831314]; NIF3L1 (BioGRID) [PMID 21988832]; NLK (IntAct/HPRD) [PMID 15764709]; NMI (BIND/IntAct/BioGRID/HPRD) [PMID 9989503]; NPC1 (BioGRID) [PMID 33144569]; NPM1 (IntAct) [PMID 14968112]; NR2C2 (BioGRID) [PMID 30463901]; NR3C1 (IntAct/BioGRID/HPRD) [PMID 9388192, 14522952, 25202013, 26508788]; NR4A1 (IntAct/BioGRID) [PMID 21988832]; NTRK1 (BioGRID) [PMID 25921289]; NUDCD1 (IntAct) [PMID 29021621].
STAT3 interacts with NUFIP2 (IntAct/BioGRID) [PMID 25814554]; NUP62 (IntAct/BioGRID) [PMID 35140242]; NXF1 (BioGRID) [PMID 22658674]; NXPH2 (BioGRID) [PMID 26186194]; NXT2 (IntAct/BioGRID) [PMID 25814554]; OCIAD1 (BioGRID) [PMID 29743632]; OCIAD2 (BioGRID) [PMID 29743632]; OFCC1 (IntAct/BioGRID) [PMID 25814554]; OGDHL (IntAct/BioGRID) [PMID 21988832]; OPTN (BioGRID) [PMID 33545068]; OR2A4 (BioGRID) [PMID 33961781]; PACC1 (IntAct/BioGRID) [PMID 28514442]; PAFAH1B2 (IntAct/BioGRID) [PMID 25814554]; PAG1 (IntAct) [PMID 18070987]; PAQR7 (IntAct/BioGRID) [PMID 25814554]; PCBD2 (IntAct/BioGRID) [PMID 20211142]; PCM1 (BioGRID) [PMID 11536047, 12637586, 15485908, 25241761]; PDCD1 (IntAct) [PMID 30413785]; PDGFRA (IntAct/BioGRID/HPRD) [PMID 9484840, 25241761]; PDGFRB (IntAct/BioGRID/HPRD) [PMID 9484840, 25241761]; PDIA3 (BioGRID/HPRD) [PMID 12060494, 16375900, 30612517]; PELP1 (BioGRID) [PMID 15994929]; PGK1 (BioGRID) [PMID 23991099]; PGR (IntAct/BioGRID) [PMID 20876300, 21184768]; PHF11 (BioGRID) [PMID 33961781].
STAT3 interacts with PHLPP1 (BioGRID) [PMID 33397691]; PIAS3 (BioGRID/HPRD) [PMID 9724754, 11429412, 12804609, 18037959, 19569236, 19903771 and 2 more]; PIGT (BioGRID) [PMID 33961781]; PIH1D1 (BioGRID) [PMID 28515276]; PIK3R1 (IntAct/BioGRID) [PMID 15021914, 25814554]; PIK3R2 (IntAct/BioGRID) [PMID 15021914, 25814554]; PIK3R3 (IntAct/BioGRID) [PMID 25814554]; PIM1 (IntAct) [PMID 16186805]; PINK1 (IntAct/BioGRID) [PMID 25814554, 33961781]; PLA2G4A (IntAct/BioGRID) [PMID 25609649]; PLEKHA4 (BioGRID) [PMID 31091453]; PLK1 (BioGRID) [PMID 34718347]; PLS1 (IntAct) [PMID 34591642]; PML (BioGRID/HPRD) [PMID 12506013, 34795231]; POM121 (IntAct/BioGRID) [PMID 32296183]; POM121C (BioGRID) [PMID 32296183]; POU2F1 (BioGRID) [PMID 27465491, 35831314]; PPARD (IntAct/BioGRID) [PMID 25814554]; PPP2R1B (BioGRID) [PMID 17540176]; PPP2R2B (BioGRID) [PMID 33961781]; PRDM14 (DIP) [PMID 27281218]; PRDX2 (IntAct/DIP) [PMID 25402766]; PRKCB (BIND) [PMID 10446219]; PRKCD (BIND/BioGRID/HPRD) [PMID 10446219, 11335711, 11350938]; PRKCZ (BIND) [PMID 10446219].
STAT3 interacts with PRKDC (DIP) [PMID 27281218]; PRKN (BioGRID) [PMID 35256949, 35509820]; PRPS1 (IntAct) [PMID 31585087]; PRTN3 (BioGRID) [PMID 33961781]; PSMG3 (BioGRID) [PMID 22863883]; PTCH1 (BioGRID) [PMID 29449694]; PTK2 (IntAct/BioGRID) [PMID 10925297, 25241761]; PTK2B (HPRD) [PMID 14963038]; PTMA (HPRD) [PMID 15242774]; PTPA (BioGRID) [PMID 26775640]; PTPN1 (IntAct/BioGRID) [PMID 11970898, 15821101]; PTPN11 (BioGRID/HPRD) [PMID 11594781, 12040451, 26775640]; PTPN2 (BioGRID/HPRD) [PMID 12359225, 26026268, 29386185, 31488827, 35091679, 36523164 and 1 more]; PTPRT (IntAct/DIP) [PMID 17360477]; PUS7 (BioGRID) [PMID 22863883]; PVR (IntAct/BioGRID) [PMID 28514442]; RABGAP1 (IntAct/BioGRID) [PMID 25814554]; RAC1 (BioGRID/HPRD) [PMID 11021801]; RACK1 (HPRD) [PMID 16382134]; RAD50 (IntAct/BioGRID) [PMID 35140242]; RAF1 (BioGRID) [PMID 36244648]; RB1 (BioGRID) [PMID 15677471]; RB1CC1 (BioGRID) [PMID 34226595]; RBM8A (IntAct) [PMID 18503751]; RELA (IntAct/BioGRID/HPRD) [PMID 12057007, 14593105, 19345327, 23335796, 31802034].
STAT3 interacts with RELB (BioGRID) [PMID 25771405]; RET (IntAct/BioGRID/HPRD) [PMID 11536047, 12637586, 15485908, 25241761]; RFLNB (IntAct/BioGRID) [PMID 35140242]; RGPD1 (IntAct/BioGRID) [PMID 35140242]; RGPD2 (BioGRID) [PMID 35140242]; RHOG (BIND) [PMID 16007214]; RNF115 (BioGRID) [PMID 33961781]; RNF2 (DIP) [PMID 27281218]; RNF31 (BioGRID) [PMID 36660824]; RNF4 (BioGRID) [PMID 29180619]; ROCK2 (IntAct) [PMID 30413785]; RP2 (IntAct/BioGRID) [PMID 26186194, 28514442, 33961781]; RPA2 (IntAct/BioGRID/HPRD) [PMID 10875894, 25416956]; RPL11 (BioGRID) [PMID 21988832]; RPRD1B (BioGRID) [PMID 33531691]; RPS6KA1 (BioGRID) [PMID 12562765]; RPS6KA3 (BioGRID) [PMID 12562765]; RPS6KA5 (HPRD) [PMID 12763138]; RPS9 (IntAct/BioGRID) [PMID 21988832]; RRAD (BioGRID) [PMID 25313011]; RRAS2 (BioGRID) [PMID 29449694]; RTP5 (IntAct) [PMID 30413785]; RUNX2 (BioGRID) [PMID 17702747]; RXRA (BioGRID) [PMID 35831314]; S100A9 (IntAct) [PMID 22962574].
STAT3 interacts with SARAF (BioGRID) [PMID 33961781]; SCAF11 (BioGRID) [PMID 21988832]; SEMA4C (BioGRID) [PMID 33961781]; SERPINA1 (BIND) [PMID 16007214]; SETD7 (IntAct/DIP/BioGRID) [PMID 21098664]; SFN (IntAct/BioGRID) [PMID 36931259]; SH2B1 (IntAct) [PMID 24396070]; SH2D2A (IntAct/BioGRID) [PMID 25814554]; SH3BP2 (BioGRID) [PMID 25814554]; SH3KBP1 (IntAct/BioGRID) [PMID 35140242]; SHMT2 (BioGRID) [PMID 22658674]; SIAH1 (BioGRID) [PMID 21988832, 27871173]; SIAH2 (BioGRID) [PMID 21988832]; SIN3A (BioGRID) [PMID 22783022]; SIRT1 (BioGRID) [PMID 22542455, 32627301]; SLC25A36 (IntAct/BioGRID) [PMID 35140242]; SMAD1 (BioGRID/HPRD) [PMID 10205054]; SMARCA2 (HPRD) [PMID 17255939]; SMARCA4 (IntAct/BioGRID/HPRD) [PMID 15286705, 17255939]; SMARCC1 (HPRD) [PMID 17255939]; SNX27 (BioGRID) [PMID 34315543]; SOCS3 (BioGRID) [PMID 31748929]; SOCS7 (BioGRID) [PMID 15677474]; SOX1 (IntAct) [PMID 20929579]; SP1 (IntAct/BioGRID) [PMID 16931573, 17471507, 19049975, 21184768, 24396070].
STAT3 interacts with SPRY1 (BioGRID) [PMID 21988832]; SPSB4 (BioGRID) [PMID 33961781]; SRC (IntAct/BioGRID/HPRD) [PMID 8657134, 9582023, 12244095, 14963038, 15313931, 15735682 and 3 more]; SRI (IntAct/DIP/BioGRID) [PMID 18330356, 21988832]; SRP72 (IntAct/BioGRID) [PMID 35140242]; SRRT (BioGRID) [PMID 21988832]; SS18L1 (IntAct/BioGRID) [PMID 20211142]; SSBP2 (BioGRID) [PMID 33961781]; SSUH2 (BioGRID) [PMID 33961781]; STAP2 (HPRD) [PMID 12540842]; STAT1 (IntAct/BioGRID/HPRD) [PMID 8662591, 8710878, 9535918, 9794795, 11064148, 11594781 and 11 more]; STAT2 (IntAct) [PMID 17923090]; STAT4 (HPRD) [PMID 15522880]; STAT5A (HPRD) [PMID 9398404]; STAT5B (IntAct/BioGRID/HPRD) [PMID 9398404, 10558875, 25241761]; STAT6 (IntAct/BioGRID) [PMID 20211142]; STING1 (IntAct) [PMID 29251827]; STIP1 (BioGRID) [PMID 33239621]; STK4 (IntAct) [PMID 23386615]; STMN1 (BioGRID/HPRD) [PMID 16401721, 23333463]; STX17 (BioGRID) [PMID 33961781]; SULT2A1 (IntAct/BioGRID) [PMID 21988832]; SUPT20H (BioGRID) [PMID 21988832]; SUZ12 (IntAct) [PMID 23684459]; SYK (IntAct/DIP/BioGRID/HPRD) [PMID 10825200, 20133729, 21516116, 25416956, 31515488, 32296183].
STAT3 interacts with SYNE1 (BioGRID) [PMID 35140242]; SYNE2 (IntAct/BioGRID) [PMID 35140242]; TAB3 (BioGRID) [PMID 32229191]; TASOR2 (IntAct/BioGRID) [PMID 25814554]; TBC1D15 (BioGRID) [PMID 22863883]; TBC1D22B (IntAct/BioGRID) [PMID 28514442, 33961781]; TBC1D2B (IntAct) [PMID 34591642]; TBCD (BioGRID) [PMID 22863883]; TCEAL1 (IntAct/BioGRID) [PMID 26186194, 28514442, 33961781]; TDG (IntAct/BioGRID) [PMID 25814554]; TES (BioGRID) [PMID 28378594]; TIPARP (BioGRID) [PMID 35439318]; TIRAP (IntAct/BioGRID) [PMID 21903422]; TM4SF19 (IntAct/BioGRID) [PMID 25814554]; TMEM43 (IntAct) [PMID 34591642]; TMUB1 (BioGRID) [PMID 30610893]; TNFAIP3 (BioGRID) [PMID 31958753]; TOB1 (IntAct) [PMID 30413785]; TP53 (BioGRID) [PMID 32807901]; TPGS1 (IntAct/BioGRID) [PMID 35140242]; TRAF3IP1 (IntAct) [PMID 31413325]; TRAF6 (BioGRID) [PMID 23185365, 31978798, 36346305]; TRIM11 (BioGRID) [PMID 29581427]; TRIM22 (IntAct) [PMID 34591642]; TRIM24 (BioGRID) [PMID 29129908].
STAT3 interacts with TRIM25 (BioGRID) [PMID 29117863]; TRIM28 (BioGRID) [PMID 18037959]; TRIM32 (BioGRID) [PMID 35091679]; TRIM45 (BioGRID) [PMID 35091679]; TRIM59 (BioGRID) [PMID 29386185, 30902544, 34625908, 36523164]; TRIM67 (BioGRID) [PMID 36215168]; TRIP10 (BioGRID) [PMID 15163742]; TRPV5 (IntAct/BioGRID) [PMID 26186194, 28514442, 33961781]; TSHR (BioGRID/HPRD) [PMID 10809230]; TSLP (HPRD) [PMID 11418668]; TWIST1 (IntAct/BioGRID) [PMID 23623921, 25814554]; TXLNA (IntAct) [PMID 30413785]; TXN (IntAct/DIP) [PMID 25402766]; UBE2I (IntAct/BioGRID) [PMID 35140242]; UPF3A (BioGRID) [PMID 29449694]; USP22 (BioGRID) [PMID 24969755]; USP28 (BioGRID) [PMID 30881015, 36442624]; VASN (IntAct/BioGRID) [PMID 28514442]; VEGFA (BioGRID) [PMID 23991099]; VHL (BioGRID) [PMID 32356150]; VIRMA (BioGRID) [PMID 29507755]; VPS39 (IntAct/BioGRID) [PMID 25814554]; WDFY3 (IntAct/BioGRID) [PMID 25814554]; WWP2 (BioGRID) [PMID 31048545, 32627301]; YWHAG (IntAct/BioGRID) [PMID 36931259].
STAT3 interacts with ZBTB2 (DIP) [PMID 27281218]; ZC3H7A (BioGRID) [PMID 30995489]; ZDHHC19 (IntAct) [PMID 31462771]; ZDHHC5 (IntAct) [PMID 31402609]; ZFHX3 (BioGRID) [PMID 14715251]; ZFPM2 (BioGRID) [PMID 21988832]; ZNF148 (HPRD) [PMID 14712222]; ZNF281 (IntAct/BioGRID) [PMID 25814554]; ZNF467 (HPRD) [PMID 12426389]; ZNF557 (IntAct/BioGRID) [PMID 25814554]; ZNF829 (IntAct/BioGRID) [PMID 25814554]; ZNRD2 (BioGRID) [PMID 21988832]; ZRANB1 (BioGRID) [PMID 35944360].
STAT3 is in a complex with APEX1 (CORUM) [PMID 15735682]; CITED1 (CORUM) [PMID 15735682]; EP300 (CORUM) [PMID 10205054, 10232991]; HIF1A (CORUM) [PMID 15735682]; IL6ST (CORUM) [PMID 10857556, 12039028, 12040185, 12361954]; MAP3K7 (CORUM) [PMID 15764709]; NFKB1 (CORUM) [PMID 12057007]; NLK (CORUM) [PMID 15764709]; PRKCD (CORUM) [PMID 12361954]; RELA (CORUM) [PMID 12057007]; SMAD1 (CORUM) [PMID 10205054, 10232991]; STAT1 (IntAct) [PMID 8662591, 12039028, 14681455, 15561601, 24058793]; STAT4 (IntAct) [PMID 12039028, 14681455, 18238793, 24058793]; STAT5A (IntAct) [PMID 12039028, 14681455, 24058793]; STAT5B (IntAct) [PMID 12039028, 14681455, 24058793].